Organism: Schizosaccharomyces pombe
Source: Gene Ontology annotations
Aspect: molecular function
Evidence codes: IBA biological aspect of ancestor; IDA direct assay; IEA electronic annotation; IMP mutant phenotype; ISS sequence or structural similarity; NAS non-traceable author statement; TAS traceable author statement

Genes annotated directly (6):
- cdk9 (P-TEFb-associated cyclin-dependent protein kinase Cdk9): enables, IEA; IBA
- lsk1 (P-TEFb-associated cyclin-dependent protein kinase Lsk1): enables, IMP PMID:17502918; IMP PMID:21931816; IMP (has input rpb1; part of regulation of transcription by RNA polymerase II; part of regulation of conjugation with cellular fusion) PMID:22144909; IEA; 2 more
- mcs6 (transcription factor TFIIH associated cyclin-dependent protein kinase Mcs6): enables, IDA PMID:15829570; IDA (has input rpb1) PMID:23122962; IDA PMID:8557036; IDA (has input rpb1) PMID:8557037; 3 more
- prp40 (U1 snRNP-associated protein Prp40): enables, TAS PMID:10978320
- srb10 (mediator complex cyclin-dependent protein kinase subunit Srb10): enables, IEA
- sty1 (mitogen-activated protein kinase Sty1): enables, IDA PMID:33410907

Complexes and other annotated entities (2):
- Positive transcription elongation factor B complex, cdk9-pch1: enables, IDA PMID:17332744
- Carboxy-terminal domain protein kinase complex: enables, NAS PMID:21931816

GO term: RNA polymerase II CTD heptapeptide repeat kinase activity
Catalysis of the reaction: ATP + RNA polymerase II large subunit CTD heptapeptide repeat (consensus YSPTSPS) = ADP + H+ + phosphorylated RNA polymerase II.
Identifier: GO:0008353
Synonyms: RNA polymerase II carboxy-terminal domain kinase activity
Parent terms: is a protein serine/threonine kinase activity; is a RNA polymerase II CTD heptapeptide repeat modifying activity
Child terms with annotated genes: RNA polymerase II CTD heptapeptide repeat S2 kinase activity (3); RNA polymerase II CTD heptapeptide repeat S5 kinase activity (2)
